# MAP2K3 human kinase ARCHS4 coexpression

Organism: Homo sapiens
Source: Enrichr library ARCHS4 Kinases Coexp
Set type: genes whose expression correlates most with the named gene across public RNA-seq samples
Resource: http://amp.pharm.mssm.edu/archs4

Genes (299):
SIGLEC9, MAPKAPK2, SLC35E4, RNF26, ADORA2A, SLCO4A1, NPL, NCF4, MYO9B, PLEKHO2, HCK, SLC15A3, STK40, GAPDHP44, PIK3R5, IFNGR2, DOK3, LITAF, PNO1, PANX1, SLC25A39, KPTN, AQP9, LILRA6, FBXO7,
HPS1, SUV39H1, SLC2A6, OAZ1, BCL2L1, NADK, GBP2, YARS2, ICAM1, ADGRE2, TICAM1, RNPEPL1, NCOA4, TRAF1, GAPDHP75, ASCC2, GAPDHP65, RELT, ADGRE1, GRAMD1A, ARRDC2, SIRPA, SOCS3, S100A6, TLR2,
SPRY2, EPB42, MRM1, CD300LB, COQ10BP2, GAPDHP46, EMILIN2, GAPDHP71, FCGRT, SECTM1, RBM38, ITGAX, FXYD5, LAPTM5, MMP19, WAS, PPIF, NFKB2, GAPDHP15, LRP10, RP11-44N17.1, VTI1A, IKBKG, TALDO1, STX6,
RAB35, RPS6KA1, NFKB1, AMPD3, HCLS1, TCIRG1, FOLR2, RAB5C, SLC43A2, TMED10P2, GAPDHP2, MOB3C, IRF5, C19orf38, ELF1, SLC67A2, ZHX1-C8orf76, TRIM39, TBC1D20, MAP3K11, PLAUR, NCF2, STAT6, CD68, ARRB2,
GAPDHP69, TGFB1, LGALS9, ZBTB7B, CTD-2046J7.1, SERPINB2, EMP3, FMNL1, FURIN, MPP1, GAPDHP64, MSC, ATOSB, RNASE1, EHBP1L1, TNFAIP2, PRKCD, GAPDHP1, CXCL3, KCNN4, CCR1, OSCAR, STXBP2, CCR5, GAPDHP36,
EFHD2, FGR, GAPDHP73, AC007016.3, TWF2, NCF1C, AP5B1, ACTR1B, R3HDM4, GRK6, PPP1R18, LILRB2, C8orf76, FTL, HLA-E, HBQ1, HLA-A, NSMCE2, MYO1F, TAGLN2, GPR84, LCP2, TNIP1, SLC16A3, ARHGAP27,
CEBPB, HLA-B, ZYX, TNF, SPI1, GRINA, TNFRSF1A, PNP, RIN3, UBXN6, IL17RA, TYROBP, UNC93B1, GRN, IRAK2, CREG1, TNFRSF1B, NOD2, USF2, PILRA, GAPDHP52, GPX1, NCF1, PSAP, RHOG,
C1QA, FOSL2, PPM1M, GAPDHP63, CYBA, LAMP1, GRPEL2P2, SBNO2, VASP, NAPA, SPHK1, SH3BP1, C5AR1, BLVRB, RILP, GAPDHP61, GNAI2, HLX, HBM, TOM1, LYN, TNFRSF14, ITGB2, COTL1, TRIM25,
POLR2C, GAPDHP67, ZC3H12A, RP11-347H15.2, NINJ1, LRRC25, METRNL, DGKG, VAV1, ELL, SHKBP1, THEMIS2, TAS2R63P, GPSM3, RP11-378G13.2, LILRB3, ANXA11, HK3, GAPDHP42, KCNQ1, ALAS2, GAPDHP27, FERMT3, PHOSPHO1, CHMP4B,
KDM6B, PROS2P, ADIPOR1, GNB2, GAPDHP45, CD4, FBRS, PIM3, MED25, CTSA, TMEM161BP1, GYPC, CYTH4, RIOK3, NUDT13, AP5Z1, CTSZ, SQOR, ADAM8, IFIT1B, MYD88, GPN2, RELB, MGAT1, RP11-293I14.2,
RAB7A, ARAP1, ABCD1, LILRB4, OR2W3, CLYBL, ABTB1, STX11, GAPDHP62, TYMP, RNF10, CTDSP1, WBP2, GAPDHP33, NFAM1, SRC, ARHGAP4, GMPR, CNPPD1, IL1RN, LGALS3, GAPDHP24, BPGM, BCL3, CFP,
CTSS, ARHGAP45, PPCDC, PIH1D1, TMED10P1, PLEKHM2, MAN2B1, IFI30, STX17, GAPDHP40, AHSP, ADGRE5, OGFR, PFKFB3, TAS2R19, GMIP, TFE3, RNF19B, GAPDHP41, FCER1G, VSIR, ARHGAP30, IER3, LSP1
